PLBD2 (Homo sapiens): relations recorded in curated interaction databases

PLBD2 interacts with ATG9A (BioGRID) [PMID 34369648]; BCAR1 (BioGRID) [PMID 33001583]; CALR3 (BioGRID) [PMID 34079125]; CARMIL1 (BioGRID) [PMID 35831314]; CHORDC1 (IntAct/BioGRID) [PMID 26496610]; CLEC16A (BioGRID) [PMID 36538041]; DYRK1A (BioGRID) [PMID 31024071]; ECPAS (IntAct/BioGRID) [PMID 26496610]; FBXO2 (BioGRID) [PMID 33961781]; FBXO6 (BioGRID) [PMID 22268729]; HNRNPH1 (BioGRID) [PMID 35271311]; HNRNPL (BioGRID) [PMID 28611215]; HSCB (IntAct/BioGRID) [PMID 28380382]; HSPA8 (BioGRID) [PMID 32687490]; IGF2R (BioGRID) [PMID 33961781]; IPO5 (BioGRID) [PMID 35271311]; MRPL9 (BioGRID) [PMID 26344197]; MYH11 (IntAct/BioGRID) [PMID 26496610]; NME2 (BioGRID) [PMID 31980649]; PPT1 (BioGRID) [PMID 26217791]; RBM12 (BioGRID) [PMID 22939629]; RIN3 (IntAct/BioGRID) [PMID 32552912]; SCN3B (IntAct/BioGRID) [PMID 32296183]; SEC31A (BioGRID) [PMID 35831314]; SKP1 (BioGRID) [PMID 33961781].
PLBD2 interacts with SNX27 (BioGRID) [PMID 34315543]; STRAP (IntAct/BioGRID) [PMID 26496610]; TBCB (BioGRID) [PMID 26344197]; TFG (IntAct/BioGRID) [PMID 26496610]; TGOLN2 (BioGRID) [PMID 35696571]; TMEM192 (BioGRID) [PMID 33545068]; TRIM25 (BioGRID) [PMID 29117863]; TRIM67 (BioGRID) [PMID 36215168]; VCP (BioGRID) [PMID 29540532]; VIRMA (BioGRID) [PMID 29507755]; WDHD1 (BioGRID) [PMID 22939629]; ZRANB1 (BioGRID) [PMID 35944360]; ZWINT (IntAct/BioGRID) [PMID 26496610].